Raphicerus campestris: curated Gene Ontology annotations
Source: UniProt-GOA
Evidence codes: ISS sequence or structural similarity

respiratory chain complex IV assembly (biological process, GO:0008535)
- MT-CO3 (Cytochrome c oxidase subunit 3): involved in, ISS

cytochrome-c oxidase activity (molecular function, GO:0004129)
- MT-CO3: enables, ISS

mitochondrial inner membrane (cellular component, GO:0005743)
- MT-CO3: located in, ISS
- MT-CYB (Cytochrome b): located in, ISS

respiratory chain complex IV (cellular component, GO:0045277)
- MT-CO3: part of, ISS
